Set: GOCC_CYTOPLASMIC_UBIQUITIN_LIGASE_COMPLEX
Species: Mus musculus
Database: MSigDB 2026.2.Mm, GO cellular component
Description: cytoplasmic ubiquitin ligase complex
Exact source: GO:0000153

Members (18):
- Atg3 (autophagy related 3)
- Sel1l (sel-1 suppressor of lin-12-like (C. elegans))
- Elob (elongin B)
- Hdac6 (histone deacetylase 6)
- Ube2j1 (ubiquitin-conjugating enzyme E2J 1)
- Eloc (elongin C)
- Fam8a1 (family with sequence similarity 8, member A1)
- Cul2 (cullin 2)
- Os9 (amplified in osteosarcoma)
- Neurl2 (neuralized E3 ubiquitin protein ligase 2)
- Vcp (valosin containing protein)
- Elobl (elongin B-like)
- Erlec1 (endoplasmic reticulum lectin 1)
- Rbx1 (ring-box 1)
- Syvn1 (synovial apoptosis inhibitor 1, synoviolin)
- Vhl (von Hippel-Lindau tumor suppressor)
- Herpud1 (homocysteine-inducible, endoplasmic reticulum stress-inducible, ubiquitin-like domain member 1)
- Plaa (phospholipase A2, activating protein)
